Organism: Xenopus laevis
Source: Gene Ontology annotations
Aspect: biological process
Evidence codes: ISS sequence or structural similarity

Genes annotated directly (2):
- gcm2.S (glial cells missing homolog 2 S homeolog): acts upstream of or within, ISS
- xpr1.L (xenotropic and polytropic retrovirus receptor 1 L homeolog): acts upstream of or within, ISS

GO term: intracellular phosphate ion homeostasis
A homeostatic process involved in the maintenance of a steady state level of phosphate ions within a cell.
Identifier: GO:0030643
Synonyms: cellular phosphate ion homeostasis; intracellular Pi homeostasis
Parent terms: is a phosphate ion homeostasis; is a intracellular chemical homeostasis
